Organism: Homo sapiens
Source: Harmonizome dataset HMDB Metabolites of Enzymes
Set type: metabolite
Association: protein-metabolite associations by manual literature curation
Measurement: association by literature curation

Genes (34):
APOA1, APOA4, APOA5, APOB, APOC3, APOE, CD36, CEL, CES1, CETP, CPT1A, CPT1B, CPT2, DGAT1, DGAT2, LIPA, LIPC, LIPE, LIPF, LIPG, LPL, MGLL, MOGAT1, MOGAT2, MOGAT3,
MTTP, P4HB, PLB1, PNLIP, PNLIPRP1, PNLIPRP2, PNPLA3, PNPLA4, SLC27A1

Set: TG(20:4(5Z,8Z,11Z,14Z)/18:4(6Z,9Z,12Z,15Z)/22:5(4Z,7Z,10Z,13Z,16Z))
Link: http://www.hmdb.ca/metabolites/HMDB54279
